# Asthma, allergic_Lung Tissue_GSE3184

Organism: Homo sapiens
Source: Harmonizome dataset GEO Signatures of Differentially Expressed Genes for Diseases
Set type: disease perturbation
Association: gene-disease associations by differential expression of gene following disease perturbation
Measurement: gene expression by microarray

Increased expression (300):
CLEC10A, FCGR1A, METRNL, LCP1, CTSB, C3, CAP1, TGFBI, CTSS, MSR1, FCGR2A, NCF4, IFITM3, TMEM106A, ACTR3, GNPTAB, SKAP2, FCGR2B, QNG1, F7, FCGBP, CCL24, TCP1, C1QB, PRELID1,
DOK2, TIMM23, NIF3L1, AHCY, CD68, HDAC1, GNG12, CP, C1R, PTPRO, CKAP4, SYNGR2, PSMB8, CD40, MS4A6A, MYO5A, PDGFC, TNFAIP8, CTSZ, LAIR1, CAPZB, C3AR1, KPNB1, HFE, CA4,
MRC1, RBPJ, PRKCD, SNX9, NCKAP1L, JPT1, SLC5A1, NSMCE1, TNFSF13B, TOR2A, CCR5, LY86, TRPV2, LCN2, RAB32, PLXNB2, CYBA, VIM, LAP3, CSF1R, CCL11, RAB21, SNRPD1, TIMM8A, CAPG,
BPIFB1, S100A4, CLEC4M, ME1, POLL, B2M, LPCAT3, STAT2, EVI2A, SULF2, OLFM1, SNF8, PDCD1LG2, RPS12, TUBGCP3, CITED4, FCER1G, CCR2, COL6A1, SRP68, HTATIP2, NSF, EIF5A, FOLR2, MRPS9,
SCAMP2, PSME2, WDR1, DAB2, GSTO1, CD209, SEC14L1, NRP2, DACT1, GBP2, TIMP1, RALB, SEMA4A, SSR2, SVEP1, PTPRE, RPL12, BLTP3B, ITGAX, IL10RB, PSME1, IRF5, CD74, EDEM1, SAA1,
COL6A2, GP1BA, PRDM1, TMEM176A, PIGR, LSG1, BRK1, NHP2, GRB2, BMP2K, PA2G4, IRF9, CD84, SNX1, ALDH1A3, GLIPR2, VRK1, TNFSF13, MTMR14, NADK, SNX5, ERP44, RPS9, C14orf119, CASP3,
CXCL16, DHX9, MAD2L2, YWHAE, GALNT7, TRIAP1, MYDGF, PILRB, SLC11A1, CFB, CLMP, POLA2, SPATS2L, CREB3L1, CLTC, COL18A1, NAAA, JAK1, CLN5, STAT1, SCIN, HERC4, NUP43, PLEKHO1, CD302,
DENND2D, TMEM176B, ACTA2, SPAG5, RSPH9, ARMC7, PSMB10, AK2, CLCA1, LGMN, ASAH2, IFI30, VWA5A, GATM, SLC7A7, GRIPAP1, ATP11A, SPDEF, GBP7, IFI35, RNH1, TSPAN14, SERPINA3, NDUFA12, HARS1,
SURF4, SNRPA1, POLR1D, ZNF334, YEATS4, FIG4, NOC4L, PACC1, ADAM17, DHX58, PNP, MGMT, GPR88, CTSA, TUT7, ST3GAL6, CTSC, F10, MYOCD, ALOX5AP, SERPINB9, GPR35, FADD, TOP2A, TTC39C,
YBX1, PRRC1, IL15, TFPI2, SLC16A1, HNRNPD, SEPTIN11, MOB1A, ADAM9, AQP9, IRF7, DDX39A, CYBB, SGPL1, DDX51, PLPP2, VCAN, PILRA, ZBP1, IL18R1, LARGE1, SFTPA1, FN1, B9D2, GLYR1,
RAF1, ANKRD49, IL2RG, CD164, HNRNPR, NMT1, ATP6V1D, LPP, NFS1, PRELID3B, CTSK, SLC37A2, ITPR2, DAP, EFHD2, PSMG1, GBP6, TUBGCP2, SEL1L, ZC3H10, NECAP2, ADGRE1, PLEKHO2, WHR1, NMB,
GPHN, SNRNP40, PHYHD1, PIM1, RAN, DEXI, PSMB9, COL5A2, CYRIB, PITPNA, MYO1G, PARP12, TLR6, PDCD2L, PSAP, PLXNC1, LLGL2, CD53, KLHL13, ELAVL1, CD34, ARHGDIB, FGR, CD48, HSPA5

Decreased expression (300):
ADD3, XPC, PRKCI, ENTPD5, MFHAS1, SMAD2, STK24, RIT1, SEC14L2, AMMECR1L, LRPAP1, DENND5A, DCXR, ATP5IF1, GMCL1, NIPAL2, MKRN2, ACTR8, ATG4B, IRF6, TMEM184A, PGRMC1, FGFR4, MAP3K5, CASP2,
UGT1A6, PBX1, TBCEL, GSTM5, SERF2, TANC1, LAPTM4A, PHAF1, ARHGEF10, PMP22, FKBP9, GPR153, FHL1, EPHX1, YY1, CCDC12, P4HA2, CRLF3, P4HA1, FAM76A, OCIAD1, PPM1B, SS18, ALAS1, IFT122,
CYP2F1, PTPRU, COX7A2L, GLOD4, RPRD1B, TOB2, EPS8L2, SPRY1, GABARAPL1, PRKCZ, LAS1L, ZNF276, SCMH1, ZFYVE26, PBX3, EPB41L4B, IPO9, ZDHHC14, MMD, FGFR2, TRMT112, ARID1A, ST8SIA2, ACOX1, HOPX,
PEX11B, PPP2R1A, POLDIP2, PPM1A, SORD, PLEKHB1, DKK3, FGF1, TMBIM6, TSLIG2, TRIL, PRDX6, ELOVL5, EMC9, PCK2, RFLNB, ASAH1, MXRA8, C2CD2, HEXIM1, CD81, RNF44, SPPL3, PALD1, TRAP1,
TFIP11, CST3, ZNF22, SCNN1B, AGAP1, LONP1, TSG101, ACAA1, FAAH, USP34, RAC1, RERE, EPC1, SLC22A23, LETM1, VSNL1, FOXQ1, CCDC117, FGFBP1, NOTUM, USP2, DBNDD2, CAPN2, ARID2, SPIN1,
PLXDC2, RNF145, PARVA, RECK, ELF2, HTRA1, GSS, OXA1L, SAFB, TCTN2, RPS14, SPTLC1, PCBP2, DAPK2, GDI1, RBBP7, TMEM183A, AQP5, KRT7, CYP2B6, POLR2I, TNS2, ZC3H14, GHR, RAB12,
POLR1H, BAMBI, PEX3, BMX, ARHGAP24, RAP1GAP, WLS, USP48, HINT2, MARVELD2, DCAF1, SHE, FAM53C, SLC48A1, RDH13, ARHGDIG, SUFU, KMT5B, GHITM, FAM117B, ADCY2, REPS1, ADIPOR2, ILDR1, KDM1A,
AKAP8, ATXN2, PDPN, E2F6, MAT2B, TPPP3, NPR2, TUFT1, SLC23A2, NOVA1, TMEM161A, NDFIP1, SCNN1G, TOE1, SRGAP2, CASC3, JMJD8, NOP53, FBXL20, RAB3IP, SGSM3, TRIB3, SH3BP5L, HDAC11, ATRAID,
PCBP3, TIMM29, VASN, UPK3B, ZNF275, PLEKHA2, CSNK1E, DHRS3, ASCC1, ACAA2, TACC2, EXT2, BTF3L4, HMGCS2, GATAD1, STAMBP, STARD7, PATJ, PSMB2, BRD1, RASSF3, SREK1, TEK, AP1AR, SRPK1,
NEO1, RAB2B, TSC2, CHMP7, ALDH1A1, FEZ1, TIPRL, NXN, LPAR3, DDHD2, SETD3, ETS2, MAL, VCL, ABCF3, FGF4, CHST2, ITCH, DSG2, CABLES1, IQSEC1, LIMD1, OTUD7B, TMOD3, ACVR1,
SLC25A36, POR, SOCS5, OSBPL1A, MAD2L1BP, KCNMB4, RAB33B, PATZ1, SLC25A42, ATP5MC2, MPI, ARL4A, TMT1A, CPEB1, SCGB3A2, FHIP2A, BSDC1, F11R, ANKRD44, SRMS, APLP2, NAXE, RNF135, KRT8, PEDS1,
CTTNBP2NL, AMOT, RBPMS, GTF2H2, PDCD7, OLFML2B, CAPN6, ISCA2, TRAPPC10, GRB10, NSUN4, NUP88, NCBP3, CADPS2, KCNMB2, STAU2, PCSK7, ABCG1, BCL9, KCNA5, RPL10, LRRC8A, UBE2Z, GPRASP1, FLCN

Study: GSE3184
Link: http://www.ncbi.nlm.nih.gov/geo/query/acc.cgi?acc=GSE3184
